skin morphogenesis
Danio rerio, ZFIN single-gene phenotypes, by affected structure or process

The process in which the anatomical structures of the skin are generated and organized. The skin is the external membranous integument of an animal. In vertebrates the skin generally consists of two layers, an outer nonsensitive and nonvascular epidermis (cuticle or skarfskin) composed of cells which are constantly growing and multiplying in the deeper, and being thrown off in the superficial layers, as well as an inner, sensitive and vascular dermis (cutis, corium or true skin) composed mostly of connective tissue.

Identifier: GO:0043589
Parent terms: is a animal organ morphogenesis; part of skin development
Aspect: biological process

Genes whose perturbation gives this phenotype (1):
- fgfr1a (fibroblast growth factor receptor 1a): (process quality) fgfr1a<hu3264/+>; fgfr1a<t2227/+> ZDB-PUB-090914-35; (process quality) fgfr1a<t2227/t2227> ZDB-PUB-090914-35
